microRNA set: plasma lipoprotein particle clearance (GO:0034381)
Species: Rattus norvegicus
Database: miEAA, GO Annotations indirect mature

microRNAs (3):
rno-miR-125a-3p, rno-miR-455-5p, rno-miR-125a-5p
